NAD+-histone H2BE35 glutamate ADP-ribosyltransferase activity
Mus musculus, Gene Ontology annotations

Catalysis of the transfer of ADP-ribose groups to the glutamate-35 residue of the N-terminal tail of histone H2B (or an equivalent residue).

Identifier: GO:0140822
Synonyms: NAD+-histone H2B-E35 glutamate ADP-ribosyltransferase activity; NAD+-histone-glutamate ADP-ribosyltransferase activity (H2B-E35 specific)
Parent terms: is a NAD+-protein-glutamate ADP-ribosyltransferase activity
Aspect: molecular function
Evidence codes: IDA direct assay

Genes annotated directly (1):
- Parp1 (poly (ADP-ribose) polymerase family, member 1): enables, IDA (part of negative regulation of DNA-templated transcription; part of negative regulation of adipose tissue development; directly negatively regulates histone H2BS36 kinase activity) PMID:32822587
